# Spondyloepiphyseal dysplasia with congenital joint dislocations

Organism: Homo sapiens
Source: Enrichr library Jensen DISEASES
Set type: genes associated with a disease
Resource: http://diseases.jensenlab.org/

Genes (12):
TRAPPC2 CANT1 TRAPPC2B SMARCA4 CCN6 SLC26A2 B4GALT7 GNPTG CHST3 GALNS SMARCA2 RNU4ATAC
